Organism: Homo sapiens
Source: ChEA3 tissue library, lymphatic
Content: genes co-expressed with the factor in samples of this tissue

Co-expressed genes (300):
GADD45GIP1, TRIR, TSR3, PFDN2, SLX9, MRPL23, NDUFAF8, CTB-50L17.10, RPL35, BLOC1S1, PDAP1, DRAP1, SERF2, TBCA, MZT2B, SNX3, UQCRB, TRMT112, RPL27, MAP2K2, RPL36, LSM7, EIF3G, CDK11B, RPS28,
ELOB, SCAND1, MRPS34, SSNA1, AKR7A2, C1QBP, CHMP4B, RPL38, ENSA, UBXN1, PPP4C, AURKAIP1, RDH14, HRAS, RAB11B, MORF4L1, NDUFB7, ATP5F1E, UBAC1, COX5B, RPL29, NDUFS5, CFDP1, SARNP, ALKBH7,
STX10, SSU72, MCRIP1, CLTB, PTGES2, SNRPF, ATP5F1D, COX4I1, RPS17, HMG20B, MRPL54, HNRNPL, RPL26L1, PABPN1, PIN1, POLR2J, SART1, RPL12, CDC34, FAU, HSPE1, HNRNPA0, PFDN4, MAF1, VPS4A,
PAIP1, ZNF787, SNRPE, SYF2, NDUFS6, H2AJ, RPL24, RPL11, NICOL1, DOHH, TMA7, POLR2L, NENF, CENPB, PRPF19, PPP1R14B, AKR1A1, CD2BP2, MRPL21, TMEM160, PFDN6, CYTH2, PARK7, NPM3, POLE4,
PET100, ZNF837, BLOC1S4, TRAPPC5, USE1, RPL37, FAM50A, ANTKMT, SURF1, RPL34, RPL22, RTRAF, FDX2, EMC10, CLTA, CORO1B, ZNF768, ERP29, UQCC5, MICOS13, DNPH1, FKBP3, EDF1, RPL36A, JTB,
FAM174C, BORCS8-MEF2B, MBD3, RPL35A, SMIM20, GPX1, PHF5A, BRK1, GTPBP6, SAP30BP, BRI3, NT5C, RPS23, TMEM203, NAA10, YBX1, CCDC85B, RPS9, CMPK1, RPL27A, TRAPPC2L, YBEY, PIN4, PSMD4, NDUFB5,
GTF2E2, COPS9, MRPL24, HES4, DDX54, RP9, C1orf35, ARMC10, NT5C3B, ATP5MJ, ECI1, UQCC2, QTRT1, RPL36A-HNRNPH2, SSBP4, TAF10, MSRB2, NDUFAF2, CYBA, RPS24, MRPS21, MPND, MRPS33, BTF3, REXO4,
MRPL28, SLC25A6, MRTO4, LY96, TOMM7, PDCD5, DYNLL1, HNRNPA3, FAM53A, C8orf82, RPS21, TAF6L, RPS27L, LAMTOR1, U2AF2, RBM42, C19orf53, DMAC1, NDUFA7, MICOS10, SEM1, ALYREF, TPGS1, PSMB5, NOC2L,
MARCKSL1, RPS7, ELAVL1, NDUFA2, SUMO1, TMSB10, ZMAT2, UBXN6, FKBP8, MRPL20, UBE2D2, UBL5, RING1, DUT, NDUFB10, DDAH2, CYC1, RPL36AL, EIF5A, FIZ1, UBE2J2, EIF3D, PHF23, CCZ1, PSMD3,
NME3, CCDC137, RPS20, TOP1MT, POLR2E, PFDN5, ADH5, BFSP2, PRKCSH, MRPL11, RPL21P75, NEDD8, SNRPB2, NFKBIL1, KHDRBS1, HMGB3P7, RPL14, PRKAR1B, RP11-439A17.5, SAP18, MGMT, LSM3, RP11-350E12.5, RAB13, LSM4,
AVEN, TIMM13, LYRM1, NSA2, OXLD1, CTSZ, TAF15, ENTR1, SDF4, COMMD6, ZNF511, CIAO2B, BBLN, DNAJC8, ATP5PD, LRRC47, RPS19BP1, ANKRD19P, RPL26, SOD1, NDUFA13, FAHD1, MEA1, POLR2C, EIF3K,
YKT6, HNRNPM, CCDC106, MICOS10-NBL1, MAGOH, ATP5ME, FAAP20, PPM1G, STK11, EI24, DYNLL2, PEBP1, IMPDH2, SPCS2, MRPS26, TUSC2, EIF3E, UQCRH, ASCL2, MRPS17, CRCP, SMARCB1, HSBP1, CTD-2550O8.5, RPS18

Transcription factor: ZNF428 (zinc finger protein 428)
